iModulon: Translation iModulon
Species: Pseudomonas putida KT2440
Database: iModulonDB, dataset precise321
Function: Protein synthesis
Category: Translation
Method: independent component analysis of an RNA expression compendium
Expression variance explained: 2.40%

Member genes:
- tufA (PP_0440): Elongation factor Tu-A [Translation, ribosomal structure and biogenesis]
- rplK (PP_0443): 50S ribosomal protein L11 [Translation, ribosomal structure and biogenesis]
- rplA (PP_0444): 50S ribosomal protein L1 [Translation, ribosomal structure and biogenesis]
- rplJ (PP_0445): 50S ribosomal protein L10 [Translation, ribosomal structure and biogenesis]
- rplL (PP_0446): 50S ribosomal protein L7/L12 [Translation, ribosomal structure and biogenesis]
- rpoB (PP_0447): DNA-directed RNA polymerase subunit beta [Transcription]
- rpoC (PP_0448): DNA-directed RNA polymerase subunit beta' [Transcription]
- rpsL (PP_0449): 30S ribosomal protein S12 [Translation, ribosomal structure and biogenesis]
- rpsG (PP_0450): 30S ribosomal protein S7 [Translation, ribosomal structure and biogenesis]
- fusA (PP_0451): Elongation factor G 1 [Translation, ribosomal structure and biogenesis]
- tufB (PP_0452): Elongation factor Tu-B [Translation, ribosomal structure and biogenesis]
- rplC (PP_0454): 50S ribosomal subunit protein L3 [Translation, ribosomal structure and biogenesis]
- rplD (PP_0455): 50S ribosomal protein L4 [Translation, ribosomal structure and biogenesis]
- rplW (PP_0456): 50S ribosomal protein L23 [Translation, ribosomal structure and biogenesis]
- rplB (PP_0457): 50S ribosomal protein L2 [Translation, ribosomal structure and biogenesis]
- rpsS (PP_0458): 30S ribosomal protein S19 [Translation, ribosomal structure and biogenesis]
- rplV (PP_0459): 50S ribosomal protein L22 [Translation, ribosomal structure and biogenesis]
- rpsC (PP_0460): 30S ribosomal subunit protein S3 [Translation, ribosomal structure and biogenesis]
- rplP (PP_0461): 50S ribosomal protein L16 [Translation, ribosomal structure and biogenesis]
- rpmC (PP_0462): 50S ribosomal subunit protein L29 [Translation, ribosomal structure and biogenesis]
- rpsQ (PP_0463): 30S ribosomal protein S17 [Translation, ribosomal structure and biogenesis]
- rplN (PP_0464): 50S ribosomal protein L14 [Translation, ribosomal structure and biogenesis]
- rplX (PP_0465): 50S ribosomal protein L24 [Translation, ribosomal structure and biogenesis]
- rplE (PP_0466): 50S ribosomal protein L5 [Translation, ribosomal structure and biogenesis]
- rpsN (PP_0467): 30S ribosomal protein S14 [Translation, ribosomal structure and biogenesis]
- rpsH (PP_0468): 30S ribosomal protein S8 [Translation, ribosomal structure and biogenesis]
- rplF (PP_0469): 50S ribosomal protein L6 [Translation, ribosomal structure and biogenesis]
- rplR (PP_0470): 50S ribosomal protein L18 [Translation, ribosomal structure and biogenesis]
- rpsE (PP_0471): 30S ribosomal protein S5 [Translation, ribosomal structure and biogenesis]
- rpmD (PP_0472): 50S ribosomal protein L30 [Translation, ribosomal structure and biogenesis]
- rplO (PP_0473): 50S ribosomal protein L15 [Translation, ribosomal structure and biogenesis]
- secY (PP_0474): Sec Translocation Complex - SecY subunit [Intracellular trafficking, secretion, and vesicular transport]
- rpsM (PP_0476): 30S ribosomal protein S13 [Translation, ribosomal structure and biogenesis]
- rpsK (PP_0477): 30S ribosomal protein S11 [Translation, ribosomal structure and biogenesis]
- rpsD (PP_0478): 30S ribosomal protein S4 [Translation, ribosomal structure and biogenesis]
- rpoA (PP_0479): DNA-directed RNA polymerase subunit alpha [Transcription]
- rplQ (PP_0480): 50S ribosomal protein L17 [Translation, ribosomal structure and biogenesis]
- rplY (PP_0721): 50S ribosomal protein L25 [Translation, ribosomal structure and biogenesis]
- cyoC (PP_0814): cytochrome bo terminal oxidase subunit III [Energy production and conversion]
- cyoD (PP_0815): cytochrome bo terminal oxidase subunit IV [Energy production and conversion]
- PP_4875: conserved membrane protein of unknown function [Function unknown]
- rpsR (PP_4876): 30S ribosomal protein S18 [Translation, ribosomal structure and biogenesis]
- rpsF (PP_4877): 30S ribosomal protein S6 [Translation, ribosomal structure and biogenesis]
- atpG (PP_5414): ATP synthase gamma chain [Energy production and conversion]
- atpA (PP_5415): ATP synthase subunit alpha [Nucleotide transport and metabolism]
